# J82

Organism: Homo sapiens
Source: Enrichr library DepMap WG CRISPR Screens Broad CellLines 2019
Set type: genes whose CRISPR knockout reduces the fitness of a cancer cell line
Resource: https://depmap.org/

Genes (351):
ABCD3, ACTR3, ACVR1C, ADAM30, ADAMTS13, ADSS2, AHCYL1, AHRR, ALG5, ALX3, ANKRD11, ANKRD17, ANKS6, APOC1, ARHGAP30, ARHGAP9, ARMC6, ARMH3, ARPC2, ASB6, ASNS, ATAD3B, ATF6B, ATG9A, ATP1B3,
ATP5F1A, ATP5MG, ATP5MK, ATP5PF, ATP6V0D1, ATXN7L3, B3GAT2, B3GNT6, BARHL2, BCL6, BCL7B, BCL9, BORCS8, BRAP, BRAT1, BRD1, BRD2, BTF3, C16orf54, C19orf25, C19orf38, C3orf38, CARS2, CASQ2, CBX7,
CCDC191, CCDC74B, CD80, CDC42SE1, CDH5, CDK2AP2, CDKN2A, CDPF1, CENPP, CEP55, CERS2, CHLSN, CHST13, CIAO2A, CLEC14A, CLUH, CNOT11, CNTNAP1, COG7, COQ5, COQ7, COX10, COX11, COX4I1, CRIPT,
CSDE1, CTC1, CTU1, CTXN1, CYP4F11, DARS2, DCLK1, DDN, DDX17, DDX19B, DDX39B, DENND6B, DFFB, DMKN, DNAJB12, DPF2, DPH1, DPH2, DPM1, DPPA5, DUSP19, EAPP, ECI1, EFR3A, EIF2AK4,
EIF4E2, EMC6, EPC1, ESRP2, EXOC2, EXT2, FAM193B, FANCF, FAR1, FBXL8, FBXO28, FDX1, FEM1A, FGFR1, FIBP, FPGS, FRRS1, FTH1, FUT2, GATA3, GCSH, GDNF, GFPT1, GGN, GIGYF2,
GLIS2, GLRX3, GNA11, GOLGA6L6, GPIHBP1, GPR179, GRID1, GTF3C3, GTSE1, H2AC11, H2BC10, H2BC18, H2BC26, H3C1, HAO2, HAX1, HDAC7, HDGFL3, HIPK1, HLA-F, HM13, HNRNPA2B1, HNRNPCL1, HOXD13, HSD11B1L,
IDH3A, IGF1, IGFLR1, IMPA2, INTS12, IPMK, IRF2BP2, IRX4, ITGAV, ITPR3, JAG1, JOSD1, JUN, KCNK4, KCNT1, KCTD2, KDELR1, KEAP1, KIF18B, KIF20A, KIF22, KRT17, KRTAP4-7, KRTAP5-9, KRTAP9-4,
LAMTOR1, LEO1, LIAS, LIMS1, LRFN3, LSM10, LSM14A, LYRM2, MAP1LC3A, MAPRE1, MBD3L2, MED31, MEX3A, MGAT1, MIB2, MICALL1, MIIP, MPND, MRM2, MROH1, MRPL1, MRPL23, MRPL46, MRPL47, MRPS30,
MSTN, MT2A, MTA2, MTERF3, MTRNR2L3, MVB12A, MYBPC3, MYCBP, NAGLU, NDUFA3, NDUFAF1, NDUFAF7, NDUFB3, NDUFB9, NDUFS7, NDUFS8, NISCH, NKAPL, NMNAT1, NPIPB5, NSUN4, NUDT16L1, NUPR2, NUTM2A, ODR4,
OGA, OGDH, OPA1, OR10K2, OR4A47, OR4B1, OSBP, PALM3, PARD6B, PCNX3, PDCD6IP, PDE12, PFDN4, PHF3, PHGDH, PIEZO1, PLAAT5, PLAC9, PLEKHB2, PLEKHM2, PLGLB2, POLE3, POMGNT1, PPP1R14B, PPP2R2A,
PRAMEF5, PRLHR, PRODH, PRODH2, PSKH2, PTGER4, PTP4A2, PTPN1, RAVER2, RBX1, RDH10, REEP1, RELA, REXO2, RHOA, RIPOR3, RNF103, RNF123, ROCK1, RPL26L1, RREB1, SACK1C, SACK1E, SAMD4B, SCRN2,
SETD1B, SFTPB, SHBG, SHLD1, SIGMAR1, SLC35G3, SLC38A2, SLC4A5, SLC5A11, SLC6A7, SLX9, SNX24, SNX7, SPDYE1, SSC4D, STK11, STK35, STXBP1, SYT15, TAF4, TBL2, TBR1, TCFL5, TEAD3, TEFM,
TF, TFAP4, TLCD3B, TMEM106B, TMEM143, TMEM174, TNFRSF12A, TP53I3, TRABD2B, TRAF2, TRAF6, TRIM49C, TRIT1, TRMT61A, TRNP1, TSC2, TSLIG3C, TSPAN17, TSSK4, TUFM, TWF2, TYMS, UBE2S, UBE2Z, UCHL5,
UGP2, UGT1A8, UIMC1, UNC80, USP1, USP17L5, UXS1, VAC14, VCL, VPS37C, WASHC3, WDR83, WWTR1, XKR7, YJEFN3, ZBED11, ZBTB39, ZBTB7A, ZCCHC2, ZNF133, ZNF169, ZNF180, ZNF33B, ZNF622, ZNF680,
ZNF69
